Relations of Homo sapiens RIBC2 in MSigDB transcription factor motif sets, through Pathway Commons

RIBC2 has its expression controlled by GATA1; GATA4; MIF; REPIN1; RFX1.